microRNA set: RNF214
Species: Homo sapiens
Database: miEAA, miRTarBase mature

microRNAs (1):
- hsa-miR-335-5p
